Organism: Schizosaccharomyces pombe
Source: Gene Ontology annotations
Aspect: cellular component
Evidence codes: EXP inferred from experiment; HDA high-throughput direct assay; IBA biological aspect of ancestor; IC inferred by curator; IDA direct assay; IEA electronic annotation; ISS sequence or structural similarity; NAS non-traceable author statement

Genes annotated directly (22):
- cox6 (cytochrome c oxidase subunit VI): located in, NAS PMID:37939086
- pgs1 (CDP-diacylglycerol--glycerol-3-phosphate 3-phosphatidyltransferase): is active in, IDA PMID:9468529
- gup1 (MBOAT family O-acyltransferase): located in, ISS; IEA
- cox9 (cytochrome c oxidase subunit VIIa): located in, NAS PMID:37939086
- sen54 (tRNA-splicing endonuclease subunit Sen54): is active in, HDA PMID:16823372
- mrs3: is active in, IBA
- fsf1 (sideroflexin Fsf1): located in, EXP PMID:16823372; IEA
- cox5 (cytochrome c oxidase subunit V): located in, NAS PMID:37939086
- cox13 (cytochrome c oxidase subunit VIa): located in, NAS PMID:37939086
- cqd1 (ABC1 kinase family protein): is active in, IC | located in, IEA
- cox1 (cytochrome oxidase subunit 1): located in, NAS PMID:37939086
- cox3 (cytochrome oxidase subunit 3): located in, NAS PMID:37939086; IEA
- cox4 (cytochrome c oxidase subunit IV): located in, NAS PMID:37939086
- cox8 (cytochrome c oxidase subunit VIII): located in, NAS PMID:37939086
- pgc1 (glycerophosphoryl diester phosphodiesterase): located in, ISS; IEA
- SPOM_SPAC1834.10C (uncharacterized protein): is active in, IBA
- cox7 (cytochrome c oxidase subunit VII Cox7): located in, NAS PMID:37939086
- SPOM_SPBC365.16 (uncharacterized protein): is active in, NAS | located in, IEA
- sdh2 (succinate dehydrogenase iron-sulfur subunit protein): is active in, IBA
- cox12 (cytochrome c oxidase subunit VIb): located in, NAS PMID:37939086
- mss51 (splicing suppressor Mss51): is active in, IDA PMID:22349564
- cox2 (cytochrome oxidase subunit 2): is active in, IDA (existence overlaps cellular response to oxidative stress) PMID:22139357; IDA (existence overlaps single-celled organism vegetative growth phase) PMID:22139357; IBA | located in, NAS PMID:37939086

Genes annotated directly: located in, IEA (27):
bxi1 ght8 SPOM_SPCC1450.12 mmc1 aim19 SPOM_SPAC17A2.11 atp8 SPOM_SPBC27B12.07 atp18 cho1 nca2 yme1 SPOM_SPAPB2B4.06 SPOM_SPBC3H7.05C gut2 alo1 cox10 SPOM_SPAC513.04 SPOM_SPBC800.14C rcf1 SPOM_SPBP22H7.04 yta12 tsp0 cox16 atp9
SPOM_SPAC27E2.11C atp20

Complexes and other annotated entities (1):
- Mitochondrial respiratory chain complex IV: located in, NAS PMID:37939086

Further genes annotated to more specific terms (235):
hxk2, yme2, pam17, yta4, SPOM_SPAC3G6.05, she9, odc1, atp2, aim18, SPOM_SPAC4F10.17, atp3, opa3, mrf1, mgr2, pet801, mgr3, tom70, sdh3, hem15, ubp11, mic60, SPOM_SPAC23H3.12C, mia40, mss1, phb2,
fzo1, tom22, oxa102, ina22, atp19, cyc2, cox1102, cld1, dlp1, tim21, hxk1, mic19, tom7, coa2, SPOM_SPCC417.16, fmn1, cox24, mtx2, tim8, coq3, mba1, ymc1, pfk1, sen34, coa1,
min8, mic26, oac1, atp23, cyt1, leu5, tim18, SPOM_SPAC12B10.01C, cbr1, SPOM_SPAC3H1.08C, ppr4, cdc48, mmp2, cox14, atp1, dnm1, tim22, mmb1, rbd1, osm1, mrx11, ssc1, cir2, oms1, hem14,
atm1, dps1, vps1302, oma1, pnu1, atp10, mrx21, pet802, yea6, cab5, arh1, mce1, mge1, SPOM_SPBC12D12.05C, pis1, mib1, tim11, atp5, puf3, coq6, atp15, mrs2, rip1, mug100, atp6,
crd1, rbd3, SPOM_SPBC1703.13C, por1, tim50, ugo1, shy1, mic10, phb1, sco1, emr1, mdm31, pth2, coq9, mmm1, ina17, cmc2, etp1, guf1, tim16, SPOM_SPAC4G8.08, atp25, sym1, mdm12, nat2,
fun14, psd2, tom5, qcr6, tim13, SPOM_SPBC32F12.07C, SPOM_SPBC11C11.06C, tcd1, sls1, xdj1, tim23, tim14, psd1, SPOM_SPBC1604.04, cbp7, rim2, sen2, ort1, kgd4, mme1, mpc1, coq8, ups2, qcr8, mdm28,
atp16, cqd2, mdv1, tim10, gep4, qcr2, vms1, tam41, cox1101, cyc3, icp55, mmp1, cbp4, SPOM_SPBC1347.09, atp17, gem1, tim54, fis1, anc1, coa3, nde1, sam50, coq10, mdm34, ppt1,
qcr10, mcp60, tom20, mrz1, mpc2, mtm1, ggc1, mtx1, flx1, mim1, cox18, atg43, mtg1, rcf2, mmt1, ccr1, pth4, hem25, bcs1, coq7, yhm2, ura3, met7, cbp3, atp14,
cmc1, coa5, coq4, cox20, msp1, aif1, dml1, SPOM_SPAC2C4.09, mdm10, atp4, SPOM_SPBC16G5.07C, cyt2, npl4, sdh1, tom40, cys12, oxa101, coq5, cob1, vps1301, num1, pth3, ups1, qcr9, ayr1,
mgl1, qcr7, tim9, mdl1, SPOM_SPAP14E8.05C, atp7, tim44, mim2, tim17, pet117

GO term: mitochondrial membrane
Either of the lipid bilayers that surround the mitochondrion and form the mitochondrial envelope.
Identifier: GO:0031966
Parent terms: is a organelle membrane; part of mitochondrial envelope
Child terms with annotated genes: mitochondrial outer membrane (66); mitochondrial inner membrane (206)
